# membrane insertase activity

Organism: Macaca mulatta
Source: Gene Ontology annotations
Aspect: molecular function
Evidence codes: IBA biological aspect of ancestor; IEA electronic annotation

Binds transmembrane domain-containing proteins and mediates their integration into a membrane.

Genes annotated directly (5):
- EMC7 (ER membrane protein complex subunit 7): contributes to, IEA
- EMC9 (ER membrane protein complex subunit 9): contributes to, IEA; IBA
- EMC2 (ER membrane protein complex subunit 2): contributes to, IEA; IBA
- EMC8 (ER membrane protein complex subunit 8): contributes to, IBA
- TIMM22 (translocase of inner mitochondrial membrane 22): enables, IEA; IBA

Genes annotated directly: contributes to, IBA; IEA (6):
- MMGT1 (membrane magnesium transporter 1)
- EMC1 (ER membrane protein complex subunit 1)
- EMC6 (ER membrane protein complex subunit 6)
- EMC4 (ER membrane protein complex subunit 4)
- EMC3 (ER membrane protein complex subunit 3)
- EMC10 (ER membrane protein complex subunit 10)

Genes annotated directly: enables, IBA; IEA (4):
MTCH2 OXA1L COX18 MTCH1

Identifier: GO:0032977
Parent terms: is a protein carrier activity
